Set: sclerosing hemangioma
Species: Homo sapiens
Database: Harmonizome dataset DISEASES Text-mining Gene-Disease Association Evidence Scores
Set type: disease
Association: gene-disease associations from automated text-mining of biomedical literature
Measurement: association by text-mining

Genes (46):
- NKX2-1 (NK2 homeobox 1)
- SFTPB (surfactant protein B)
- SYP (synaptophysin)
- CHGA (chromogranin A)
- PGK1 (phosphoglycerate kinase 1)
- F8 (coagulation factor VIII)
- NAPSA (napsin A aspartic peptidase)
- CTNND1 (catenin delta 1)
- UNK (unk zinc finger)
- CD34 (CD34 molecule)
- KRT7 (keratin 7)
- ENO2 (enolase 2)
- SLC10A2 (solute carrier family 10 member 2)
- SMUG1 (single-strand-selective monofunctional uracil-DNA glycosylase 1)
- PGR (progesterone receptor)
- PRIMA1 (proline rich membrane anchor 1)
- CALCA (calcitonin related polypeptide alpha)
- MUC1 (mucin 1, cell surface associated)
- CALB2 (calbindin 2)
- PROX1 (prospero homeobox 1)
- CDH1 (cadherin 1)
- TP53 (tumor protein p53)
- AR (androgen receptor)
- HSPB1 (heat shock protein family B (small) member 1)
- KRT5 (keratin 5)
- AXIN1 (axin 1)
- CEACAM6 (CEA cell adhesion molecule 6)
- NCAM1 (neural cell adhesion molecule 1)
- ANOS1 (anosmin 1)
- CD68 (CD68 molecule)
- HOXD9 (homeobox D9)
- HBA1 (hemoglobin subunit alpha 1)
- LYVE1 (lymphatic vessel endothelial hyaluronan receptor 1)
- SDC2 (syndecan 2)
- HBA2 (hemoglobin subunit alpha 2)
- CALD1 (caldesmon 1)
- POMC (proopiomelanocortin)
- FOXM1 (forkhead box M1)
- JAG1 (jagged canonical Notch ligand 1)
- STK11 (serine/threonine kinase 11)
- GAST (gastrin)
- LYZ (lysozyme)
- PTGER4 (prostaglandin E receptor 4)
- FHIT (fragile histidine triad diadenosine triphosphatase)
- SERPINA1 (serpin family A member 1)
- RASSF1 (Ras association domain family member 1)
